GO term: negative regulation of chromosome segregation
Species: Mus musculus
Database: Gene Ontology annotations
Description: Any process that stops, prevents, or reduces the frequency, rate or extent of chromosome segregation, the process in which genetic material, in the form of chromosomes, is organized and then physically separated and apportioned to two or more sets.
Identifier: GO:0051985
Synonyms: down regulation of chromosome segregation; down-regulation of chromosome segregation; downregulation of chromosome segregation
Parent terms: is a negative regulation of cell cycle process; is a regulation of chromosome segregation
Regulates: negatively regulates chromosome segregation
Child terms with annotated genes: negative regulation of sister chromatid segregation (36); negative regulation of attachment of spindle microtubules to kinetochore (1); negative regulation of chromosome separation (38)
Aspect: biological process
Evidence codes: IMP mutant phenotype

Genes annotated directly (1):
- Chtf18 (CTF18, chromosome transmission fidelity factor 18): acts upstream of or within, IMP (happens during diplotene; negatively regulates chromosome segregation) PMID:23133398

Further genes annotated to more specific terms (39):
- Ndc80 (NDC80 kinetochore complex component)
- Ik (IK cytokine)
- Khdc3 (KH domain containing 3, subcortical maternal complex member)
- Psmg2 (proteasome (prosome, macropain) assembly chaperone 2)
- Bub1b (BUB1B, mitotic checkpoint serine/threonine kinase)
- Mad2l1 (MAD2 mitotic arrest deficient-like 1)
- Tpr (translocated promoter region, nuclear basket protein)
- Kntc1 (kinetochore associated 1)
- Mad1l1 (MAD1 mitotic arrest deficient 1-like 1)
- Fbxo5 (F-box protein 5)
- Mos (Mos proto-oncogene, serine/threonine kinase)
- Spc25 (SPC25, NDC80 kinetochore complex component, homolog (S. cerevisiae))
- Plk1 (polo like kinase 1)
- Cdc20 (cell division cycle 20)
- Trip13 (thyroid hormone receptor interactor 13)
- Zw10 (zw10 kinetochore protein)
- Usp44 (ubiquitin specific peptidase 44)
- Bub1 (BUB1, mitotic checkpoint serine/threonine kinase)
- Klhl22 (kelch-like 22)
- Spc24 (SPC24, NDC80 kinetochore complex component, homolog (S. cerevisiae))
- Sirt1 (sirtuin 1)
- Atm (ataxia telangiectasia mutated)
- Birc5 (baculoviral IAP repeat-containing 5)
- Chfr (checkpoint with forkhead and ring finger domains)
- Zfp207 (zinc finger protein 207)
- Tex14 (testis expressed gene 14 intercellular bridge forming factor)
- Zwilch (zwilch kinetochore protein)
- Apc (APC, WNT signaling pathway regulator)
- Mad2l1bp (MAD2L1 binding protein)
- Haspin (histone H3 associated protein kinase)
- Bub3 (BUB3 mitotic checkpoint protein)
- Nuf2 (NUF2, NDC80 kinetochore complex component)
- Spdl1 (spindle apparatus coiled-coil protein 1)
- Rad21 (RAD21 cohesin complex component)
- Cenpe (centromere protein E)
- Zwint (ZW10 interactor)
- Arhgap33os (Rho GTPase activating protein 33, opposite strand)
- Cep192 (centrosomal protein 192)
- Ttk (Ttk protein kinase)
